microRNA set: SEC11A
Species: Homo sapiens
Database: miEAA, NPInter mature

microRNAs (36):
- hsa-miR-410-3p
- hsa-miR-670-5p
- hsa-miR-214-5p
- hsa-miR-375-3p
- hsa-miR-668-3p
- hsa-miR-4261
- hsa-miR-486-3p
- hsa-miR-494-3p
- hsa-miR-365b-3p
- hsa-miR-10a-3p
- hsa-miR-136-3p
- hsa-miR-93-3p
- hsa-miR-3139
- hsa-miR-371a-3p
- hsa-miR-376c-3p
- hsa-miR-142-3p
- hsa-miR-29b-2-5p
- hsa-miR-1912-3p
- hsa-miR-29a-3p
- hsa-miR-216a-3p
- hsa-miR-370-3p
- hsa-miR-665
- hsa-miR-135b-5p
- hsa-miR-10b-3p
- hsa-miR-340-5p
- hsa-miR-493-5p
- hsa-miR-4322
- hsa-miR-331-3p
- hsa-miR-365a-3p
- hsa-miR-28-3p
- hsa-miR-29c-3p
- hsa-miR-5590-3p
- hsa-miR-4273
- hsa-miR-1825
- hsa-miR-518c-3p
- hsa-miR-339-5p
